GO term: superoxide metabolic process
Species: Candida parapsilosis CDC317
Database: Gene Ontology annotations
Description: The chemical reactions and pathways involving superoxide, the superoxide anion O2- (superoxide free radical), or any compound containing this species.
Identifier: GO:0006801
Synonyms: oxygen free radical metabolic process; oxygen free radical metabolism; superoxide free radical metabolic process; superoxide free radical metabolism; superoxide metabolism
Parent terms: is a reactive oxygen species metabolic process
Child terms with annotated genes: removal of superoxide radicals (3)
Aspect: biological process
Evidence codes: IEA electronic annotation

Genes annotated directly: acts upstream of or within, IEA (7):
- CCS1 (copper chaperone)
- CPAR2_100790 (mitochondrial 37S ribosomal protein mS42)
- CPAR2_500330 (uncharacterized protein)
- CPAR2_807540 (mitochondrial 37S ribosomal protein mS43)
- SOD2 (superoxide dismutase)
- SOD4
- SOD6 (Sod6p)

Further genes annotated to more specific terms (1):
- TRR1 (thioredoxin-disulfide reductase)
